# system process

Organism: Drosophila melanogaster
Source: Gene Ontology annotations
Aspect: biological process
Further genes annotated only to more specific terms: 715
Evidence codes: IEA electronic annotation

A multicellular organismal process carried out by any of the organs or tissues in an organ system. An organ system is a regularly interacting or interdependent group of organs or tissues that work together to carry out a biological objective.

Genes annotated directly (3):
- Cubn (Cubilin): involved in, IEA
- Tbc1d8-9 (TBC1 domain family member 8/9): involved in, IEA
- TrpA1 (Transient receptor potential cation channel A1): involved in, IEA

Identifier: GO:0003008
Synonyms: organ system process
Parent terms: is a multicellular organismal process
Child terms with annotated genes: muscle system process (24); circulatory system process (23); renal system process (27); excretion (12); digestive system process (12); nervous system process (642); endocrine process (3)
